Phenotype: abnormal ectoplasmic specialization morphology
Species: Mus musculus
Database: Mouse Genome Informatics, Mammalian Phenotype annotations of single-gene genotypes
Description: any structural anomaly of the testis-specific adheren junctions that are present during the seminiferous epithelial cycle of spermatogenesis at the Sertoli-Sertoli cell interface (known as the basal ES at the blood-testis barrier) or at the Sertoli-elongating spermatid interface (known as the apical ES in the adluminal compartment)
Identifier: MP:0031389
Synonyms: abnormal ectoplasmic specialisation morphology
Parent terms: is a abnormal seminiferous tubule epithelium morphology

Genes whose perturbation gives this phenotype (9):
- Fyn (Fyn proto-oncogene, Src family tyrosine kinase): Fyn<tm1Yik>/Fyn<tm1Yik> PMID:11751285
- Nectin2 (nectin cell adhesion molecule 2): Nectin2<tm1Smu>/Nectin2<tm1Smu> PMID:12801998
- Orai1 (ORAI calcium release-activated calcium modulator 1): Orai1<Gt(XL922)Byg>/Orai1<Gt(XL922)Byg> PMID:26969191
- Rfx2 (regulatory factor X, 2 (influences HLA class II expression)): Rfx2<tm1.1Wrth>/Rfx2<tm1.1Wrth> PMID:26162102; Rfx2<tm1.2Wrth>/Rfx2<tm1.2Wrth> PMID:26162102
- Wfdc15a (WAP four-disulfide core domain 15A): Wfdc15a<em1Ohbo>/Wfdc15a<em1Ohbo> PMID:39222051
- Mkrn2 (makorin, ring finger protein, 2): Mkrn2<tm1.1Bhj>/Mkrn2<tm1.1Bhj> PMID:28008940
- Asb17 (ankyrin repeat and SOCS box-containing 17): Asb17<em1Bzhg>/Asb17<em1Bzhg> PMID:35070814
- Sox8 (SRY (sex determining region Y)-box 8): Sox8<tm1Mkob>/Sox8<tm1Mkob> PMID:18342849
- Smap2 (small ArfGAP 2): Smap2<tm1Sata>/Smap2<tm1Sata> PMID:23864717
